NONMMUG007587
Mus musculus, miEAA, NPInter mature

microRNAs (34):
- mmu-miR-299b-3p
- mmu-miR-292a-5p
- mmu-miR-433-3p
- mmu-miR-493-3p
- mmu-miR-361-5p
- mmu-miR-876-5p
- mmu-miR-325-3p
- mmu-miR-200a-3p
- mmu-miR-362-5p
- mmu-miR-6240
- mmu-miR-154-5p
- mmu-miR-382-5p
- mmu-miR-488-3p
- mmu-miR-31-5p
- mmu-miR-185-5p
- mmu-miR-1193-3p
- mmu-miR-582-5p
- mmu-miR-381-3p
- mmu-miR-335-5p
- mmu-miR-379-5p
- mmu-miR-141-3p
- mmu-miR-882
- mmu-miR-290a-5p
- mmu-miR-30e-5p
- mmu-miR-1251-5p
- mmu-miR-5624-3p
- mmu-miR-205-5p
- mmu-miR-1192
- mmu-miR-293-5p
- mmu-miR-3473a
- mmu-miR-30a-5p
- mmu-miR-299a-5p
- mmu-miR-500-3p
- mmu-miR-452-3p
